Organism: Rattus norvegicus
Source: Alliance of Genome Resources disease annotations
Evidence codes: IEA electronic annotation

Associated genes (18):
- Cep89 (centrosomal protein 89): implicated via orthology, IEA based on Cep89 (Dme)
- Coa6 (cytochrome c oxidase assembly factor 6): implicated via orthology, IEA based on COA6 (Sce)
- Cox10 (cytochrome c oxidase assembly factor heme A:farnesyltransferase COX10): implicated via orthology, IEA based on COX10 (Sce), Cox10 (Mmu)
- Cox18 (cytochrome c oxidase assembly factor COX18): implicated via orthology, IEA based on COX18 (Hsa)
- Cox4i2 (cytochrome c oxidase subunit 4i2): implicated via orthology, IEA based on COX4 (Dme)
- Cox5a (cytochrome c oxidase subunit 5A): implicated via orthology, IEA based on COX5A (Dme)
- Cox5b (cytochrome c oxidase subunit 5B): implicated via orthology, IEA based on COX5B (Dme)
- Cox6a1 (cytochrome c oxidase subunit 6A1): implicated via orthology, IEA based on levy (Dme)
- Cox6a2 (cytochrome c oxidase subunit 6A2): implicated via orthology, IEA based on levy (Dme)
- Cox6c (cytochrome c oxidase subunit 6C): implicated via orthology, IEA based on cype (Dme)
- Cox6c-ps1 (cytochrome c oxidase subunit VIc, pseudogene): implicated via orthology, IEA based on cype (Dme)
- Cox7a1 (cytochrome c oxidase subunit 7A1): implicated via orthology, IEA based on COX7A (Dme)
- Cox7a2l (cytochrome c oxidase subunit 7A2 like): implicated via orthology, IEA based on COX7A (Dme)
- LOC100361008 (Cytochrome c oxidase subunit 5A, mitochondrial-like): implicated via orthology, IEA based on COX5A (Dme)
- mt-Co1 (cytochrome c oxidase I, mitochondrial): implicated via orthology, IEA based on mt:CoI (Dme)
- Sco1 (synthesis of cytochrome C oxidase 1): implicated via orthology, IEA based on SCO1 (Hsa), Sco1 (Mmu), Scox (Dme)
- Trmt5 (tRNA methyltransferase 5): implicated via orthology, IEA based on TRM5 (Sce)
- Tymp (thymidine phosphorylase): implicated via orthology, IEA based on SCO2 (Hsa), Sco2 (Mmu)

Further genes annotated to more specific terms (35):
Atp5po, Coa3, Coa5, Coa8, Cox11, Cox14, Cox15, Cox16, Cox20, Cox4i1, Cox6b1, Cox8a, Coxfa4, Echs1, Lipt1, LOC120096563, LOC120103152, Lrpprc, mt-Atp6, mt-Nd1, mt-Nd3, mt-Nd5, mt-Nd6, Ndufs2, Ndufs4,
Ndufs8, Parl, Pet100, Pet117, Sdha, Sdhc, Serac1, Sod2, Surf1, Taco1

Disease: cytochrome-c oxidase deficiency disease
A mitochondrial metabolism disease that is characterized by deficiency of cytochrome c oxidase, myopathy, hepatomegaly, hypertrophic cardiomyopathy, lactic acidosis, and Leigh syndrome, and is caused by mutations related to oxidative phosphorylation.
Identifier: DOID:3762
Synonyms: complex IV deficiencies; complex IV deficiency; Cox Deficiencies; Cox Deficiency; cytochrome-c oxidase deficiencies; cytochrome-c oxidase deficiency
Parent terms: is a mitochondrial metabolism disease
Child terms with annotated genes: COX deficiency, infantile mitochondrial myopathy (4); mitochondrial complex IV deficiency nuclear type 23 (1); COX deficiency, benign infantile mitochondrial myopathy (20); Leigh disease (20)
